Organism: Mus musculus
Source: miEAA, NPInter precursor

microRNAs (1):
- mmu-mir-302a

microRNA set: NONMMUG024584
